Organism: Schizosaccharomyces pombe
Source: PomBase single-locus phenotype annotations

Genes whose perturbation gives this phenotype (1):
- rpb1 (DNA-directed RNA polymerase II subunit Rpb1): rpb1-N494D (amino_acid_mutation, Not assayed or wild type, Chromatin immunoprecipitation experiment) PMID:32499400

Phenotype: decreased rate of transcription elongation from RNA polymerase II promoter
A cellular process phenotype observed in the vegetative growth phase of the life cycle in which the rate of elongation of a transcript initiated from an RNA polymerase II promoter is abnormal.
Identifier: FYPO:0008037
Parent terms: is a abnormal transcription elongation from RNA polymerase II promoter
